# B cell, kidney

Organism: Homo sapiens
Source: Human Reference Atlas ASCT+B tables
Organ: kidney
References: PMID:31249312, PMCID:PMC6597610; https://doi.org/10.1038/s41467-019-10861-2; https://doi.org/10.1038/s41586-020-2941-1; https://doi.org/10.1172/jci.insight.133267; https://doi.org/10.1126/science.aat5031

Gene markers (4):
MS4A1, HLA-DRA, JCHAIN, CD79A

Protein markers (2):
- HLA-DRA (major histocompatibility complex, class II, DR alpha)
- MS4A1 (membrane spanning 4-domains A1)

Located in: Interstitium
